# desensitization

Organism: Homo sapiens
Source: Harmonizome dataset GeneRIF Biological Term Annotations
Set type: biological term
Association: gene-biological term associations from literature-supported statements describing functions of genes
Measurement: association by literature curation

Genes (134):
PLAUR GRIA4 CMTM8 ADRB2 KISS1R CAV3 GLRA1 GRK1 FPR2 ARRB2 GRK3 TRPM4 ENTPD1 P2RX3 CBL PRKCZ DRD2 DRD1 GRM4 HTR3A ARRB1 PDE5A CHRNB4 ADRA2B CALM1
OPRK1 CEACAM8 IL4 CHRNA3 GRIA2 EGFR CYSLTR1 TSHR FCER1A CHRNB2 BCR SYK CEACAM6 CHRNA7 FSHR P2RX2 DRD3 TNK2 PDGFRB NR1I2 SRC RGS13 CAMP P2RY1 TRPV1
IL13 RGS1 C3AR1 OXTR PDGFA CRHR2 CHRM3 CCR5 ADORA1 EDNRA GRIA1 GRM5 IFNG HTR2C ITGB1 OPRM1 ARR3 IL1A FLT1 ACTA1 SSTR2 ADRB1 PPARG NPFFR2 DRD4
F2RL1 MLNR FPR1 ARF6 P2RY12 TRPM8 ACKR2 MRGPRX2 GRIN2A ADA TYMS GHRL CEACAM3 PLD2 GLP2R MC2R P2RX1 CHRNE OPRD1 LHCGR AGTR1 GRK2 TRPA1 GRK4 HTR1A
CDC42 NTS INPP5D GRM1 MC1R P2RY2 CXCR4 MST1R GABRA1 GRIK2 TAS2R1 TACR1 GUCY2C PIAS4 VEGFA TRPV2 CALCRL TBXA2R PRKCA CNR1 TNNC1 IGF1 ADORA2A ASIC1 GRIA3
CEACAM1 GRK5 ANXA1 GABRR1 HRH2 P2RX4 ALDH2 MAP1B CXCL12
